Structure: retina inner plexiform layer
Species: Mus musculus
Database: Alliance of Genome Resources curated wild-type expression
Identifier: EMAPA:35741
Parent terms: part of retina layer
Aspect: anatomical structure

Genes expressed here (118):
- Cyp7b1 (cytochrome P450, family 7, subfamily b, polypeptide 1): (TS28, RNA in situ) PMID:31609468
- Myoc (myocilin): (TS28, immunohistochemistry) PMID:14749932
- Sirpa (signal-regulatory protein alpha): (TS28, RNA in situ) PMID:31609468
- Megf11 (multiple EGF-like-domains 11): (TS28, knock-in reporter) PMID:22407321
- Gatad1 (GATA zinc finger domain containing 1): (TS28, RNA in situ) PMID:12062807; (TS27, RNA in situ) PMID:12062807
- Phf24 (PHD finger protein 24): (TS28, RNA in situ) PMID:31609468
- Klf16 (Kruppel-like transcription factor 16): (TS28, immunohistochemistry) PMID:27402841
- Nefm (neurofilament, medium polypeptide): (TS28, immunohistochemistry) PMID:19662096
- Bbox1 (gamma-butyrobetaine hydroxylase 1): (TS28, immunohistochemistry) PMID:31609468; (TS28, RNA in situ) PMID:31609468
- Dlg4 (discs large MAGUK scaffold protein 4): (TS28, immunohistochemistry) PMID:18279309
- Rhbdd2 (rhomboid domain containing 2): (TS28, RNA in situ) PMID:23386608
- Esyt2 (extended synaptotagmin-like protein 2): (TS28, RNA in situ) PMID:31609468
- Prkca (protein kinase C, alpha): (TS28, immunohistochemistry) PMID:29361558; (TS28, immunohistochemistry) PMID:18279309; 3 more
- Ppfia3 (protein tyrosine phosphatase, receptor type, f polypeptide (PTPRF), interacting protein (liprin), alpha 3): (TS28, immunohistochemistry) PMID:21618221
- Rad9a (RAD9 checkpoint clamp component A): (TS28, RNA in situ) PMID:31609468; (TS28, knock-in reporter) PMID:31609468
- Cntn2 (contactin 2): (TS28, immunohistochemistry) PMID:17722031
- Ptprz1 (protein tyrosine phosphatase receptor type Z, polypeptide 1): (TS27, immunohistochemistry) PMID:17722031; (TS28, immunohistochemistry) PMID:17722031
- Tbccd1 (TBCC domain containing 1): (TS28, RNA in situ) PMID:31609468
- Sez6 (seizure related gene 6): (TS28, immunohistochemistry) PMID:19662096
- Calb1 (calbindin 1): (TS28, immunohistochemistry) PMID:31609468; (TS28, immunohistochemistry) PMID:27402841
- Nefl (neurofilament, light polypeptide): (TS28, RNA in situ) PMID:17444492
- Pcdhb22 (protocadherin beta 22): (TS28, immunohistochemistry) PMID:18279309
- Tfap2a (transcription factor AP-2, alpha): (TS27, immunohistochemistry) PMID:19420345; (TS28, immunohistochemistry) PMID:19420345
- Dbn1 (drebrin 1): (TS28, immunohistochemistry) PMID:31609468; (TS28, knock-in reporter) PMID:31609468; 1 more
- Palm (paralemmin): (TS28, immunohistochemistry) PMID:15969763; (TS27, immunohistochemistry) PMID:15969763
- Th (tyrosine hydroxylase): (TS28, immunohistochemistry) PMID:25126785
- Irx6 (Iroquois homeobox 6): (TS28, knock-in reporter) PMID:23172916
- Bsg (basigin): (TS27, immunohistochemistry) PMID:15037112
- Hmga1 (high mobility group AT-hook 1): (TS28, RNA in situ) PMID:31609468; (TS28, knock-in reporter) PMID:31609468
- Stx1b (syntaxin 1B): (TS28, immunohistochemistry) PMID:31609468
- Nrn1l (neuritin 1-like): (TS28, immunohistochemistry) PMID:18265009
- Ppfia1 (protein tyrosine phosphatase, receptor type, f polypeptide (PTPRF), interacting protein (liprin), alpha 1): (TS28, immunohistochemistry) PMID:21618221
- Rit2 (Ras-like without CAAX 2): (TS28, immunohistochemistry) PMID:23805044
- Fgfr1 (fibroblast growth factor receptor 1): (TS27, immunohistochemistry) PMID:12209838
- Adsl (adenylosuccinate lyase): (TS28, RNA in situ) PMID:31609468
- Lamb1 (laminin B1): (TS28, RNA in situ) PMID:1725162
- Atp9a (ATPase, class II, type 9A): (TS28, RNA in situ) PMID:11015572
- Thbs4 (thrombospondin 4): (TS28, immunohistochemistry) PMID:17320079
- Tfap2b (transcription factor AP-2 beta): (TS27, RNA in situ) PMID:17444492
- Cthrc1 (collagen triple helix repeat containing 1): (TS28, immunohistochemistry) PMID:16678498
- Pcdhb16 (protocadherin beta 16): (TS28, immunohistochemistry) PMID:18279309
- Zfpl1 (zinc finger like protein 1): (TS28, RNA in situ) PMID:31609468
- Fgf3 (fibroblast growth factor 3): (TS28, RNA in situ) PMID:31609468
- Gpsm2 (G-protein signalling modulator 2 (AGS3-like, C. elegans)): (TS28, immunohistochemistry) PMID:19122831
- Epha7 (Eph receptor A7): (TS27, immunohistochemistry) PMID:10640695
- Celf4 (CUGBP, Elav-like family member 4): (TS28, immunohistochemistry) PMID:23932931; (TS27, immunohistochemistry) PMID:23932931
- Anapc13 (anaphase promoting complex subunit 13): (TS28, knock-in reporter) PMID:31609468
- Mmp15 (matrix metallopeptidase 15): (TS28, RNA in situ) PMID:31609468
- Scaper (S phase cyclin A-associated protein in the ER): (TS28, immunohistochemistry) PMID:28794130
- Taf6 (TATA-box binding protein associated factor 6): (TS28, RNA in situ) PMID:31609468; (TS28, knock-in reporter) PMID:31609468
- Aph1a (aph1 homolog A, gamma secretase subunit): (TS28, RNA in situ) PMID:31609468
- Ephb2 (Eph receptor B2): (TS27, immunohistochemistry) PMID:8689685
- Opa1 (OPA1, mitochondrial dynamin like GTPase): (TS28, immunohistochemistry) PMID:15161824
- Hdac2 (histone deacetylase 2): (TS28, immunohistochemistry) PMID:30179675
- Shroom2 (shroom family member 2): (TS28, immunohistochemistry) PMID:17666436
- Gabarap (gamma-aminobutyric acid receptor associated protein): (TS28, immunohistochemistry) PMID:10900017
- Fmnl3 (formin-like 3): (TS28, knock-in reporter) PMID:31609468; (TS28, RNA in situ) PMID:31609468
- Rhoa (ras homolog family member A): (TS28, immunohistochemistry) PMID:17653061; (TS27, immunohistochemistry) PMID:17653061
- Gphn (gephyrin): (TS28, immunohistochemistry) PMID:10900017
- Ranbp2 (RAN binding protein 2): (TS28, immunohistochemistry) PMID:31427429
- Slc7a11 (solute carrier family 7 (cationic amino acid transporter, y+ system), member 11): (TS28, immunohistochemistry) PMID:31396687
- Erc1 (ELKS/RAB6-interacting/CAST family member 1): (TS28, RNA in situ) PMID:31609468
- Syp (synaptophysin): (TS28, immunohistochemistry) PMID:18279309; (TS28, immunohistochemistry) PMID:10711712
- Rpl7l1 (ribosomal protein L7-like 1): (TS28, knock-in reporter) PMID:31609468
- Gabrg2 (gamma-aminobutyric acid type A receptor, subunit gamma 2): (TS28, immunohistochemistry) PMID:10900017
- Kars1 (lysyl-tRNA synthetase 1): (TS28, RNA in situ) PMID:31609468
- Cdh9 (cadherin 9): (TS28, knock-in reporter) PMID:25126785
- Megf9 (multiple EGF-like-domains 9): (TS28, immunohistochemistry) PMID:16981854
- Ppfia2 (protein tyrosine phosphatase, receptor type, f polypeptide (PTPRF), interacting protein (liprin), alpha 2): (TS28, immunohistochemistry) PMID:21618221
- Chpt1 (choline phosphotransferase 1): (TS28, RNA in situ) PMID:31609468
- Megf10 (multiple EGF-like-domains 10): (TS28, knock-in reporter) PMID:22407321; (TS27, immunohistochemistry) PMID:22407321
- Hdac1 (histone deacetylase 1): (TS28, immunohistochemistry) PMID:30179675
- Shh (sonic hedgehog signaling molecule): (TS27, immunohistochemistry) PMID:9053312; (TS28, immunohistochemistry) PMID:9053312
- Ctbp2 (C-terminal binding protein 2): (TS28, immunohistochemistry) PMID:21618221
- Atxn7 (ataxin 7): (TS28, immunohistochemistry) PMID:12039035
- Eml2 (echinoderm microtubule associated protein like 2): (TS28, RNA in situ) PMID:31609468
- Ism1 (isthmin 1, angiogenesis inhibitor): (TS28, immunohistochemistry) PMID:24675886; (TS27, immunohistochemistry) PMID:24675886
- Mogs (mannosyl-oligosaccharide glucosidase): (TS28, RNA in situ) PMID:31609468
- Tnc (tenascin C): (TS28, immunohistochemistry) PMID:17722031
- Arhgef25 (Rho guanine nucleotide exchange factor 25): (TS28, immunohistochemistry) PMID:21663592
- Ctsd (cathepsin D): (TS28, immunohistochemistry) PMID:21648018
- Calb2 (calbindin 2): (TS28, immunohistochemistry) PMID:19662096; (TS28, immunohistochemistry) PMID:22222602
- Cdh8 (cadherin 8): (TS28, knock-in reporter) PMID:25126785
- Stx1a (syntaxin 1A (brain)): (TS28, immunohistochemistry) PMID:17729288; (TS28, immunohistochemistry) PMID:31609468; 2 more
- Abca13 (ATP-binding cassette, sub-family A member 13): (TS28, RNA in situ) PMID:31609468
- Limk2 (LIM domain kinase 2): (TS28, immunohistochemistry) PMID:16399995
- Slc16a1 (solute carrier family 16 (monocarboxylic acid transporters), member 1): (TS28, immunohistochemistry) PMID:15037112
- Shtn1 (shootin 1): (TS28, immunohistochemistry) PMID:38935030
- Otx2 (orthodenticle homeobox 2): (TS28, immunohistochemistry) PMID:29361558
- Adam10 (a disintegrin and metallopeptidase domain 10): (TS28, immunohistochemistry) PMID:27224017
- Rbpms (RNA binding protein gene with multiple splicing): (TS28, immunohistochemistry) PMID:31609468
- Adam17 (a disintegrin and metallopeptidase domain 17): (TS28, immunohistochemistry) PMID:27224017
- Nhlh2 (nescient helix loop helix 2): (TS27, RNA in situ) PMID:17444492
- Cspg4 (chondroitin sulfate proteoglycan 4): (TS28, RNA in situ) PMID:31609468; (TS28, knock-in reporter) PMID:31609468
- Ptpn11 (protein tyrosine phosphatase, non-receptor type 11): (TS28, immunohistochemistry) PMID:21576358
- Ap4e1 (adaptor-related protein complex AP-4, epsilon 1): (TS28, RNA in situ) PMID:31609468
- Copg2os2 (coatomer protein complex, subunit gamma 2, opposite strand 2): (TS27, RNA in situ) PMID:17444492
- Opa3 (optic atrophy 3): (TS28, immunohistochemistry) PMID:21613372
- Slc17a8 (solute carrier family 17 (sodium-dependent inorganic phosphate cotransporter), member 8): (TS28, immunohistochemistry) PMID:22222602; (TS28, immunohistochemistry) PMID:25126785
- Bsn (bassoon): (TS28, immunohistochemistry) PMID:10900017
- Arhgap23 (Rho GTPase activating protein 23): (TS28, RNA in situ) PMID:31609468
- Chat (choline O-acetyltransferase): (TS28, immunohistochemistry) PMID:22407321; (TS28, immunohistochemistry) PMID:31609468; 2 more
- Hcn4 (hyperpolarization-activated, cyclic nucleotide-gated K+ 4): (TS28, immunohistochemistry) PMID:25126785
- Camk1 (calcium/calmodulin-dependent protein kinase I): (TS28, RNA in situ) PMID:31609468
- Cdc42 (cell division cycle 42): (TS28, immunohistochemistry) PMID:17653061; (TS27, immunohistochemistry) PMID:17653061
- Ctnnb1 (catenin beta 1): (TS28, immunohistochemistry) PMID:12422411; (TS27, immunohistochemistry) PMID:12422411
- Ank3 (ankyrin 3, epithelial): (TS28, immunohistochemistry) PMID:31427429
- Rac1 (Rac family small GTPase 1): (TS27, immunohistochemistry) PMID:17653061
- Tox2 (TOX high mobility group box family member 2): (TS28, RNA in situ) PMID:15496829
- Rnf38 (ring finger protein 38): (TS28, RNA in situ) PMID:31609468; (TS28, knock-in reporter) PMID:31609468
- Pax6 (paired box 6): (TS28, immunohistochemistry) PMID:16765103
- Cep164 (centrosomal protein 164): (TS28, knock-in reporter) PMID:31990917; (TS27, knock-in reporter) PMID:31990917
- Rundc3a (RUN domain containing 3A): (TS28, RNA in situ) PMID:31609468
- Ndufs7 (NADH:ubiquinone oxidoreductase core subunit S7): (TS28, RNA in situ) PMID:31609468
- Kirrel3 (kirre like nephrin family adhesion molecule 3): (TS27, immunohistochemistry) PMID:18022324; (TS27, RNA in situ) PMID:18022324
- Fat3 (FAT atypical cadherin 3): (TS28, immunohistochemistry) PMID:17131403
- B3gat1 (beta-1,3-glucuronyltransferase 1): (TS28, immunohistochemistry) PMID:21576358
- Meis2 (Meis homeobox 2): (TS27, RNA in situ) PMID:17444492
